tangential migration from the subventricular zone to the olfactory bulb
Macaca mulatta, Gene Ontology annotations

The migration of cells in the telencephalon from the subventricular zone to the olfactory bulb in which cells move orthogonally to the direction of radial migration and do not use radial glial cell processes as substrates for migration.

Identifier: GO:0022028
Synonyms: rostral migratory stream migration
Parent terms: is a telencephalon cell migration; part of olfactory bulb development
Child terms with annotated genes: postnatal olfactory bulb interneuron migration (2)
Aspect: biological process
Evidence codes: IEA electronic annotation

Genes annotated directly (2):
- LRRK2 (leucine rich repeat kinase 2): involved in, IEA
- OGDH (oxoglutarate dehydrogenase): involved in, IEA

Further genes annotated to more specific terms (2):
ROBO1, SLIT2
